Organism: Caenorhabditis elegans
Source: Gene Ontology annotations
Aspect: biological process
Evidence codes: IBA biological aspect of ancestor; IGI genetic interaction; IMP mutant phenotype

Genes annotated directly (6):
- bec-1 (Beclin homolog): involved in, IGI with sorf-2, sorf-2, rab-7, rab-7 PMID:26783301; IMP PMID:26783301
- rab-7 (Ras-related protein Rab-7a): involved in, IGI with sorf-2, bec-1 PMID:26783301; IGI with sorf-2, sorf-1 PMID:26783301; IGI with bec-1, sorf-1 PMID:26783301
- sorf-1: involved in, IGI with bec-1 PMID:26783301; IGI with bec-1, rab-7 PMID:26783301; IGI with rab-7 PMID:26783301
- sorf-2: involved in, IGI with bec-1 PMID:26783301; IGI with bec-1, rab-7 PMID:26783301; IGI with rab-7 PMID:26783301
- vps-11 (Vacuolar protein sorting-associated protein 11 homolog): involved in, IBA
- vps-18 (Vacuolar protein sorting-associated protein 18 homolog): involved in, IMP PMID:26783301; IBA

Further genes annotated to more specific terms (43):
aex-4, eat-3, epg-5, F32D8.14, fzo-1, gos-28, lst-4, memb-1, memb-2, miga-1, ric-4, sec-22, snap-29, snb-1, snb-2, snb-5, snb-6, snb-7, snt-4, snt-6, snx-1, snx-6, syx-16, syx-17, syx-2,
syx-3, syx-4, syx-5, syx-7, T27E4.1, unc-64, uso-1, vamp-7, vamp-8, vps-16, vps-33.1, vps-39, vps-41, vps-8, vti-1, W09G3.7, Y60A3A.19, ykt-6

GO term: organelle fusion
The creation of a single organelle from two or more organelles.
Identifier: GO:0048284
Parent terms: is a organelle organization
Child terms with annotated genes: mitochondrial fusion (4); organelle membrane fusion (38); vacuole fusion (7)
